# PMC8260768-41467 2021 24442 MOESM3 ESM.xlsx-Sup Data 15-iCisT IndMouse-UP-Unnamed 3

Organism: Homo sapiens
Source: Enrichr library Rummagene signatures
Set type: gene sets mined from supplementary tables of open-access papers
Resource: https://rummagene.com/

Labelled up (1501):
A1CF ABCF2 ABCF2-H2BK1 ABL1 ACAA1 ACO1 ADARB1 ADNP2 AEBP2 AFF4 AGAP2 AGGF1 AHCTF1 AHR AIRE AKR1A1 ALX1 ALX3 ALX4 ANXA1 ANXA11 APEX2 AR ARFGAP1 ARID3A
ARID3B ARID3C ARID5A ARID5B ARNT ARNT2 ARX ASAP3 ASCC1 ASCL1 ASCL2 ASH2L ASPSCR1 ATF1 ATF2 ATF3 ATF4 ATF5 ATF6 ATF6B ATF7 ATOH1 ATOH7 AVEN BACH1
BACH2 BAD BANP BARHL1 BARHL2 BARX1 BARX2 BATF BATF3 BAX BBX BCL11A BCL11B BCL3 BCL6 BCL6B BCLAF1 BDP1 BHLHA15 BHLHE22 BHLHE23 BHLHE40 BHLHE41 BMAL1 BNC1
BOLL BORCS8-MEF2B BPTF BRCA1 BRF1 BRF2 BSX CANX CARF CAT CBFA2T2 CBFB CBX3 CBX7 CCDC169-SOHLH2 CCDC25 CCN5 CCNT2 CD59 CDC5L CDX1 CDX2 CDX4 CEBPA CEBPB
CEBPD CEBPE CEBPG CEBPZ CELF4 CELF5 CELF6 CENPB CERS4 CFL2 CHD1 CHD2 CHURC1 CIC CKMT1A CKMT1B CLK1 CLOCK CNOT3 CNOT4 CNOT6 CPEB1 CPSF4 CPTP CREB1
CREB3 CREB3L1 CREB3L2 CREB3L4 CREB5 CREBL2 CREBZF CREM CRTC2 CRX CSNK2B CSTF2 CTBP1 CTBP2 CTCF CTCFL CTNNB1 CUX1 CUX2 CXXC1 CYB5R1 CYCS DAB2 DAZAP1 DBP
DBX1 DBX2 DDIT3 DDX20 DDX4 DDX43 DEAF1 DGCR8 DHX36 DIABLO DIS3 DLX1 DLX2 DLX3 DLX4 DLX5 DLX6 DMBX1 DMC1 DMRT1 DMRT2 DMRT3 DMRTA1 DMRTA2 DMRTB1
DMRTC2 DNAJC21 DNMT1 DNMT3A DNTTIP1 DPF1 DR1 DRGX DTL DUS3L DUSP22 DUSP26 DUXB E2F1 E2F2 E2F3 E2F4 E2F5 E2F6 E2F7 E2F8 E4F1 EBF1 EBF2 EBF4
ECSIT EDN1 EEF1AKMT3 EEF1D EGR1 EGR2 EGR3 EGR4 EHF EIF5A2 ELF1 ELF2 ELF3 ELF4 ELF5 ELK1 ELK3 ELK4 EMX1 EMX2 EN1 EN2 ENO1 EOMES EP300
EPAS1 ERF ERG ESR1 ESR2 ESRP1 ESRP2 ESRRA ESRRB ESRRG ESX1 ETFB ETS1 ETS2 ETV1 ETV2 ETV3 ETV4 ETV5 ETV6 EVX1 EVX2 EWSR1 EXO5 EXOSC3
EZH2 EZR FAAP24 FANK1 FERD3L FEV FEZ1 FEZF1 FEZF2 FGF19 FHL2 FIGLA FIP1L1 FIZ1 FLI1 FOS FOSB FOSL1 FOSL2 FOXA1 FOXA2 FOXA3 FOXB1 FOXC1 FOXC2
FOXD1 FOXD2 FOXD3 FOXD4 FOXD4L1 FOXD4L3 FOXD4L4 FOXD4L5 FOXD4L6 FOXE1 FOXE3 FOXF1 FOXF2 FOXG1 FOXH1 FOXI1 FOXJ1 FOXJ2 FOXJ3 FOXK1 FOXL1 FOXL2 FOXM1 FOXN1 FOXN2
FOXN3 FOXN4 FOXO1 FOXO3 FOXO4 FOXO6 FOXP1 FOXP2 FOXP3 FOXP4 FOXQ1 FOXR1 FOXR2 FUBP1 GABPA GABPB1 GADD45A GAR1 GATA1 GATA2 GATA3 GATA4 GATA5 GATA6 GBX1
GBX2 GCM1 GCM2 GFI1 GFI1B GIT2 GLI1 GLI2 GLI3 GLIS1 GLIS2 GLIS3 GLYCTK GMEB1 GMEB2 GOT1 GPAM GPANK1 GPD1 GRHL1 GRHL2 GRHPR GSC GSC2 GSX1
GSX2 GTF2A1L GTF2B GTF2F1 GTF2H3 GTF2I GTF2IRD1 GTF3A GTF3C2 GTF3C5 GTPBP1 GTPBP6 GZF1 H1-10 H2AC21 H2AZ1 H2BC5 HAND1 HAND2 HBP1 HCFC1 HCFC2 HCLS1 HDAC1 HDAC2
HDAC6 HDAC8 HDX HELT HES1 HES2 HES5 HES6 HES7 HESX1 HEY1 HEY2 HHAT HHEX HIC1 HIC2 HIF1A HIF3A HINFP HIRIP3 HIVEP1 HIVEP2 HLCS HLF HLTF
HLX HMBOX1 HMG20A HMG20B HMGA1 HMGA2 HMGN3 HMX1 HMX2 HMX3 HNF1A HNF1B HNF4A HNF4G HNRNPA0 HNRNPA1 HNRNPA1L2 HNRNPA1L3 HNRNPC HNRNPCL1 HNRNPCL2 HNRNPCL4 HNRNPH3 HNRNPLL HOMEZ
HOXA1 HOXA10 HOXA11 HOXA13 HOXA2 HOXA3 HOXA4 HOXA5 HOXA6 HOXA7 HOXA9 HOXB1 HOXB13 HOXB2 HOXB3 HOXB4 HOXB5 HOXB6 HOXB7 HOXB8 HOXB9 HOXC10 HOXC11 HOXC12 HOXC13
HOXC4 HOXC5 HOXC6 HOXC8 HOXC9 HOXD1 HOXD10 HOXD11 HOXD12 HOXD13 HOXD3 HOXD4 HOXD8 HOXD9 HP1BP3 HSF1 HSF2 HSF4 HSF5 HSFY1 HSFY2 HSPA1L HSPA5 HTATIP2 ID2
ID4 IKZF1 IKZF2 IKZF3 IKZF4 IKZF5 IL24 ING3 ING4 INSM1 INSM2 IRF1 IRF2 IRF3 IRF4 IRF5 IRF6 IRF7 IRF8 IRF9 IRX1 IRX2 IRX3 IRX4 IRX5
IRX6 ISL1 ISL2 ISX IVD JAZF1 JDP2 JUN JUNB JUND KAT2A KCNIP1 KDM2B KDM5A KDM5B KDM5D KHDC4 KIF22 KLF1 KLF10 KLF11 KLF12 KLF13 KLF14 KLF15
KLF16 KLF17 KLF2 KLF3 KLF4 KLF5 KLF6 KLF7 KLF8 KLF9 KMT2A KRABD5 LARP1 LARP4 LAS1L LBX1 LBX2 LCORL LEF1 LHX1 LHX2 LHX3 LHX4 LHX5 LHX6
LHX8 LHX9 LIN28B LMO2 LMX1A LMX1B LRRFIP1 LSM6 LTF LUZP1 LUZP2 LYL1 MACROH2A1 MAF MAFA MAFB MAFF MAFG MAFK MAGOH MAP4K2 MAPK1 MAX MAZ MBD1
MBD2 MBD4 MBNL2 MBTPS2 MCTP2 MDM2 MECOM MECP2 MED30 MEF2A MEF2B MEF2C MEF2D MEIS1 MEIS2 MEIS3 MEIS3P1 MEIS3P2 MEOX1 MEOX2 MESP1 MESP2 METTL14 METTL3 MEX3C
MGA MIEF1 MIOS MITF MIXL1 MKX MLX MLXIP MLXIPL MNT MNX1 MORN1 MRPL1 MRPL2 MRPS25 MSC MSGN1 MSI1 MSI2 MSRA MSRB3 MSX1 MSX2 MTA3 MTERF1
MTF1 MTHFD1 MTHFS MXD4 MXI1 MYB MYBL1 MYBL2 MYCN MYF5 MYF6 MYLK MYNN MYOD1 MYOG MYPOP MYRF MZF1 NAGS NANOG NANOGP1 NANOGP8 NANOS1 NAP1L1 NCALD
NCBP2 NCBP2L NELFA NELFB NELFE NEUROD1 NEUROD2 NEUROG1 NEUROG2 NF1 NFAT5 NFATC1 NFATC2 NFATC3 NFATC4 NFE2 NFE2L1 NFE2L2 NFE2L3 NFIA NFIB NFIC NFIL3 NFIX NFKB1
NFKB2 NFYA NFYB NFYC NHLH1 NHLH2 NKX1-1 NKX1-2 NKX2-1 NKX2-2 NKX2-3 NKX2-4 NKX2-5 NKX2-6 NKX2-8 NKX3-1 NKX3-2 NKX6-1 NKX6-2 NKX6-3 NME1 NMI NMRAL1 NNT NOBOX
NOC2L NONO NOTO NPAS2 NPDC1 NR0B1 NR1D1 NR1D2 NR1H2 NR1H3 NR1H4 NR1I2 NR1I3 NR2C1 NR2C2 NR2E1 NR2E3 NR2F1 NR2F2 NR2F6 NR3C1 NR3C2 NR4A1 NR4A2 NR4A3
NR5A1 NR5A2 NR6A1 NRF1 NRL NUCB1 NUP107 NUP133 NXPH3 ODC1 OLIG1 OLIG2 OLIG3 ONECUT1 ONECUT2 ONECUT3 OSR1 OSR2 OTP OTUD4 OTX1 OTX2 OVOL1 OVOL2 OVOL3
P4HB PARP1 PATZ1 PAX1 PAX2 PAX3 PAX4 PAX5 PAX6 PAX7 PAX8 PAX9 PAXIP1 PBX1 PBX2 PBX3 PBX4 PCK2 PDCD11 PDE6H PDLIM5 PDS5A PDX1 PEG3 PGAM2
PGR PHF21A PHF8 PHLDA2 PHOX2A PHOX2B PHTF1 PICK1 PIK3C3 PIR PITX1 PITX2 PITX3 PKM PKNOX1 PKNOX2 PLAG1 PLAGL1 PLAGL2 PLG PML POLE3 POLI POLR2A POLR3A
POLR3G POU1F1 POU2AF1 POU2F1 POU2F2 POU2F3 POU3F1 POU3F2 POU3F3 POU3F4 POU4F1 POU4F2 POU4F3 POU5F1 POU5F1B POU6F1 POU6F2 PPARA PPARD PPARG PPARGC1A PPP1R10 PPP2R3B PPP5C PQBP1
PRDM1 PRDM10 PRDM11 PRDM12 PRDM13 PRDM14 PRDM15 PRDM16 PRDM4 PRDM5 PRDM6 PRDM7 PRDM9 PRDX5 PRNP PROP1 PROX1 PRRX1 PRRX2 PSMA6 PSMC2 PTCD1 PTF1A PTPMT1 PURA
PURG R3HDM2 RAB14 RAB18 RAB2A RAB7A RAD21 RAN RARA RARB RARG RAX RB1 RBAK RBBP5 RBBP9 RBFOX2 RBM17 RBM22 RBM3 RBM42 RBM7 RBMS1 RBPJ RCOR1
REL RELA RELB REST RFC2 RFC3 RFX1 RFX2 RFX3 RFX4 RFX5 RFX6 RFX7 RFXANK RHOXF1 RIOK2 RLF RNASEH2C RNF114 RO60 RORA RORB RORC RPL6 RPP25
RPS10 RPS4X RPS6KA5 RREB1 RTL8A RTL8B RTL8C RUNX1 RUNX2 RUNX3 RUVBL1 RXRA RXRB RXRG SALL1 SALL2 SALL3 SALL4 SAP30 SATB1 SCMH1 SCRT1 SCRT2 SEBOX SEMA4A
SETBP1 SETDB1 SF1 SF3B1 SFPQ SFT2D1 SHOX2 SIN3A SIRT6 SIX1 SIX2 SIX3 SIX4 SIX5 SIX6 SKOR1 SKOR2 SLC18A1 SMAD1 SMAD2 SMAD3 SMAD4 SMAD5 SMAD6 SMAD7
SMAD9 SMAP2 SMARCA1 SMARCA4 SMARCA5 SMARCB1 SMARCC1 SMARCC2 SMC3 SMPX SMUG1 SNAI1 SNAI2 SNAI3 SNAPC4 SNAPC5 SND1 SNRNP70 SNRPB2 SOCS4 SOD1 SOHLH2 SOX1 SOX10 SOX11
SOX12 SOX13 SOX14 SOX15 SOX17 SOX18 SOX2 SOX21 SOX3 SOX30 SOX4 SOX5 SOX6 SOX7 SOX8 SOX9 SP1 SP100 SP110 SP2 SP3 SP4 SP5 SP6 SP7
SP8 SP9 SPACDR SPAG7 SPATS2 SPDEF SPI1 SPIB SPIC SPZ1 SRBD1 SREBF1 SREBF2 SRF SRP9 SRRM3 SRY SSBP3 SSX1 SSX2 SSX2B SSX3 SSX4 SSX4B SSX5
SSX6P SSX7 SSX8P SSX9P STAT1 STAT2 STAT3 STAT4 STAT5A STAT5B STAT6 STAU2 STUB1 SUCLG1 SUPT20H SUZ12 TAF1 TAF1A TAF1L TAF7 TAF9 TAGLN2 TAL1 TBL1XR1 TBP
TBPL1 TBPL2 TBR1 TBX1 TBX10 TBX15 TBX18 TBX19 TBX2 TBX20 TBX21 TBX22 TBX3 TBX4 TBX5 TBX6 TBXT TCEAL3 TCEAL5 TCF12 TCF15 TCF21 TCF3 TCF4 TCF7
TCF7L1 TCF7L2 TCFL5 TEAD1 TEAD2 TEAD3 TEAD4 TEF TERF1 TERF2 TET1 TFAM TFAP2A TFAP2B TFAP2C TFAP2D TFAP2E TFAP4 TFCP2 TFCP2L1 TFDP1 TFDP2 TFDP3 TFE3 TFEB
TFEC TGIF1 TGIF2 TGIF2LX TGIF2LY THAP1 THAP11 THAP12 THOC2 THRA THRB TIA1 TIMELESS TIMM44 TIMM8A TLX1 TLX2 TLX3 TOB2 TOPORS TP53 TP63 TP73 TPI1 TPPP
TRAF4 TRIM21 TRIM28 TRIM69 TRIP10 TRMO TRMT1 TRPS1 TSN TSNAX TULP1 TWIST1 TWIST2 U2AF1 UBB UBE2K UBP1 UBTF UBXN1 UGP2 UNCX UQCRB USF1 USF2 USP39
UTP18 VAMP3 VAX1 VAX2 VDR VEZF1 VPS4B VPS72 VSX1 VSX2 WDR83 WRNIP1 WT1 XBP1 XPA XRCC1 XRCC4 YBX1 YEATS4 YOD1 YWHAE YWHAZ YY1 YY2 ZBED6
ZBTB1 ZBTB11 ZBTB12 ZBTB14 ZBTB16 ZBTB17 ZBTB18 ZBTB2 ZBTB20 ZBTB22 ZBTB24 ZBTB25 ZBTB26 ZBTB3 ZBTB32 ZBTB33 ZBTB34 ZBTB35 ZBTB37 ZBTB38 ZBTB39 ZBTB4 ZBTB40 ZBTB41 ZBTB42
ZBTB43 ZBTB44 ZBTB45 ZBTB46 ZBTB47 ZBTB48 ZBTB49 ZBTB5 ZBTB6 ZBTB7A ZBTB7B ZBTB7C ZBTB8B ZC3H11A ZC3H11B ZC3H7A ZCCHC14 ZCCHC17 ZDHHC15 ZDHHC24 ZDHHC5 ZEB1 ZEB2 ZFHX2 ZFHX3
ZFP1 ZFP14 ZFP2 ZFP28 ZFP3 ZFP30 ZFP37 ZFP41 ZFP42 ZFP57 ZFP62 ZFP64 ZFP69 ZFP82 ZFP90 ZFP91 ZFP92 ZFPM1 ZFX ZHX1 ZHX3 ZIC1 ZIC2 ZIC3 ZIC4
ZIC5 ZIK1 ZKSCAN1 ZKSCAN3 ZKSCAN4 ZKSCAN5 ZKSCAN7 ZKSCAN8 ZMAT2 ZMAT4 ZMIZ1 ZNF107 ZNF112 ZNF117 ZNF12 ZNF121 ZNF124 ZNF136 ZNF143 ZNF146 ZNF148 ZNF160 ZNF169 ZNF174 ZNF18
ZNF180 ZNF182 ZNF184 ZNF189 ZNF2 ZNF202 ZNF205 ZNF207 ZNF208 ZNF212 ZNF213 ZNF217 ZNF219 ZNF22 ZNF23 ZNF235 ZNF236 ZNF239 ZNF24 ZNF248 ZNF25 ZNF250 ZNF251 ZNF260 ZNF263
ZNF266 ZNF267 ZNF274 ZNF275 ZNF276 ZNF280B ZNF280D ZNF281 ZNF282 ZNF286A ZNF286B ZNF287 ZNF296 ZNF3 ZNF316 ZNF317 ZNF319 ZNF32 ZNF322 ZNF324 ZNF324B ZNF326 ZNF329 ZNF333 ZNF334
ZNF335 ZNF341 ZNF347 ZNF35 ZNF354A ZNF354B ZNF354C ZNF358 ZNF362 ZNF366 ZNF367 ZNF382 ZNF383 ZNF384 ZNF385A ZNF394 ZNF397 ZNF398 ZNF407 ZNF408 ZNF410 ZNF414 ZNF418 ZNF419 ZNF420
ZNF423 ZNF426 ZNF429 ZNF431 ZNF436 ZNF438 ZNF444 ZNF445 ZNF449 ZNF45 ZNF451 ZNF454 ZNF467 ZNF471 ZNF48 ZNF483 ZNF486 ZNF490 ZNF493 ZNF496 ZNF503 ZNF506 ZNF507 ZNF513 ZNF516
ZNF521 ZNF524 ZNF526 ZNF532 ZNF536 ZNF541 ZNF551 ZNF557 ZNF558 ZNF561 ZNF562 ZNF566 ZNF569 ZNF574 ZNF575 ZNF579 ZNF580 ZNF582 ZNF583 ZNF585A ZNF585B ZNF592 ZNF595 ZNF597 ZNF598
ZNF600 ZNF605 ZNF606 ZNF607 ZNF622 ZNF623 ZNF628 ZNF629 ZNF639 ZNF641 ZNF646 ZNF648 ZNF652 ZNF653 ZNF654 ZNF655 ZNF664 ZNF665 ZNF667 ZNF668 ZNF670 ZNF672 ZNF679 ZNF683 ZNF687
ZNF688 ZNF689 ZNF691 ZNF692 ZNF696 ZNF697 ZNF704 ZNF706 ZNF707 ZNF708 ZNF709 ZNF710 ZNF711 ZNF716 ZNF718 ZNF722 ZNF726 ZNF728 ZNF729 ZNF732 ZNF735 ZNF740 ZNF746 ZNF76 ZNF764
ZNF768 ZNF770 ZNF771 ZNF773 ZNF775 ZNF777 ZNF780A ZNF780B ZNF784 ZNF786 ZNF787 ZNF790 ZNF791 ZNF8 ZNF800 ZNF821 ZNF830 ZNF836 ZNF841 ZNF846 ZNF852 ZNF853 ZNF878 ZNF879 ZNF880
ZNF90 ZNF91 ZNF99 ZRSR2 ZRSR2P1 ZSCAN10 ZSCAN12 ZSCAN18 ZSCAN2 ZSCAN20 ZSCAN21 ZSCAN22 ZSCAN25 ZSCAN26 ZSCAN29 ZSCAN30 ZSCAN4 ZSCAN5A ZSCAN5B ZSCAN5C ZSCAN5DP ZSWIM1 ZXDA ZXDB ZXDC
ZZZ3

Study: PMC8260768
